Organism: Sus scrofa
Source: TISSUES (Jensen lab), knowledge channel; confidence from 1 to 5
Aspect: BrendaTissueOBO

Genes annotated directly: confidence 4, UniProtKB-RC (5):
- LOC396905 (acrosin inhibitor)
- AQN-1 (AQN-1 protein)
- SPMI
- PSP-I
- AWN (sperm associated AWN protein)

Term: seminal vesicle
Either of a pair of glandular pouches that lie one on either side of the male reproductive tract and in the human male secrete a sugar- and protein-containing fluid into the ejaculatory duct.
Identifier: BTO:0001234
Parent terms: is a internal male genital organ
